Phenotype: abnormally incomplete structure of head
Species: Xenopus laevis
Database: Xenbase phenotype annotations
Description: Abnormal(ly) incomplete structure of head (Temporary definition).
Identifier: XPO:0115526

Genes whose perturbation gives this phenotype (12):
- cnrip1.L (cannabinoid receptor interacting protein 1 L homeolog): morpholino injection PMID:25652037
- ets1.S (v-ets avian erythroblastosis virus E26 oncogene homolog 1 S homeolog): mRNA injection PMID:26198637; morpholino injection PMID:26198637
- pou5f3.3.S (POU class 5 homeobox 3, gene 3 S homeolog): morpholino injection PMID:16860542
- bmpr1b.L (bone morphogenetic protein receptor type 1B L homeolog): morpholino injection PMID:26780949
- pou5f3.2.L (POU class 5 homeobox 3, gene 2 L homeolog): morpholino injection PMID:16860542
- jmjd6.S (jumonji domain containing 6 S homeolog): morpholino injection PMID:26157142
- jmjd6.L (jumonji domain containing 6 L homeolog): morpholino injection PMID:26157142
- pou5f3.2.S (POU class 5 homeobox 3, gene 2 S homeolog): morpholino injection PMID:16860542
- mab21l3.S (mab-21-like 3 S homeolog): mRNA injection PMID:22609272
- ets1.L (v-ets avian erythroblastosis virus E26 oncogene homolog 1 L homeolog): mRNA injection PMID:26198637; morpholino injection PMID:26198637
- pou5f3.3.L (POU class 5 homeobox 3, gene 3 L homeolog): morpholino injection PMID:16860542
- bmpr1b.S (bone morphogenetic protein receptor type 1B S homeolog): morpholino injection PMID:26780949
